GO term: protein autoprocessing
Species: Drosophila melanogaster
Database: Gene Ontology annotations
Description: Processing which a protein carries out itself. This involves actions such as the autolytic removal of residues to generate the mature form of the protein.
Identifier: GO:0016540
Parent terms: is a protein processing
Aspect: biological process
Evidence codes: IBA biological aspect of ancestor; IDA direct assay; IEA electronic annotation; IMP mutant phenotype; ISS sequence or structural similarity; TAS traceable author statement

Genes annotated directly (7):
- hh (hedgehog): involved in, IDA PMID:7885476; IDA PMID:9335337; IMP PMID:9335337; IEA; 1 more
- ndl (nudel): involved in, IMP PMID:9735365
- CG3328 (uncharacterized protein): involved in, IEA; IBA
- CalpA (Calpain-A): involved in, IDA PMID:10446155; IEA
- CalpB (Calpain-B): involved in, IDA PMID:10446155; TAS PMID:15382138; IEA
- Pisd (Phosphatidylserine decarboxylase): involved in, IEA
- Dronc (Death regulator Nedd2-like caspase): involved in, IDA PMID:16446367
